DisGeNET
Organism: Homo sapiens
Source: Enrichr
Each entry lists genes associated with a disease.

VANGL2, MTHFD1L, LRP6, MTHFR, PAX3 (Spina Bifida, X-Linked)
VANGL2, VANGL1, MTHFD1, MTHFR, FUZ, TBXT (Spina bifida aperta of cervical spine)
P2RX7, AKT1S1, CASP3, HIF1A, AQP4, AQP1, SOD1, VEGFA (Spinal Cord Contusion)
P2RX7, AKT1S1, CASP3, HIF1A, AQP4, AQP1, SOD1, VEGFA (Spinal Cord Injuries)
HGF, TIMP1, S100B, KLF5, MIR30C2, MIR30C1, SOD1 (Spinal Cord Ischemia)
P2RX7, AKT1S1, CASP3, HIF1A, AQP4, AQP1, SOD1, VEGFA (Spinal Cord Laceration)
P2RX7, AKT1S1, CASP3, HIF1A, AQP4, AQP1, SOD1, VEGFA (Spinal Cord transection injury)
AR, SNRPN, PENK, STMN1, SMN1, TNF, SMN2, SNURF (Spinal Diseases)
SCO2, SMN1, SMN2, UBA1, NAIP, DYNC1H1 (Spinal Muscular Atrophies of Childhood)
SNRPN, STMN1, SMN1, SMN2, SNURF, DYNC1H1 (Spinal Muscular Atrophy, Childhood, Proximal, Autosomal Dominant)
MSH3, FOXG1, MDM4, PDGFB, GFAP, ABCC1 (Spinal Neoplasms)
SIGMAR1, HSPB8, HSPB3, FBXO38, HSPB1, RAX2 (Spinal muscular atrophy, Jerash type)
WT1, KIT, S100A1, PTEN, S100B, SETD2, CD34, ALK (Spindle Cell Neoplasm)
BRD2, SPARC, GDNF, FSHR, SPP1, ETV5, NDRG2 (Spindle Cell Oncocytoma of the Adenohypophysis)
DUOX2, IDH1, SHH, IDH2, SIX3, HIF1A, MT-ND4, TSHR (Spindle cell hemangioma)
NCOA2, CITED2, SRF, MYOD1, VGLL2 (Spindle cell rhabdomyosarcoma)
BEAN1, ATXN2, ATXN10, LY6E, CACNG2, TK2 (Spinocerebellar Ataxia 10)
SETX, LMNB1, SYNE1, SACS, TGM6, PDYN (Spinocerebellar ataxia type 31)
ABCB1, CEACAM5, HRAS, EGFR, TP53 (Splenic Neoplasms)
C9orf72, GRN, VCP, MAPT, CHMP2B, PSEN1, TREM2, TMEM106B (Spoken Word Recognition Deficit)
SMAD3, CTSK, PABPN1, AGA, MAN2B1, ZNF469, FBN1, RUNX2 (Spondylolisthesis)
SLC26A2, CTSK, FLNA, FLNB, AGA, BMP7, RUNX2 (Spondylolysis)
NOTCH2, PON1, HEY1, SMO, PTCH1, EWSR1, HES1, PMS2 (Spongioblastoma)
ACVRL1, PRKACG, SMAD4, WIPF1, F13A1, GDF2, WAS, ENG (Spontaneous hematomas)
MUC1, XIAP, PTEN, IL18, MTOR, MCL1, TIAM1 (Sprains and Strains)
SOX2, ERBB2, RARB, EGFR, MCM2 (Squamous Lung Dysplasia)
PTEN, CCL2, TNFRSF10B, BRAF, ING1, CD68, TP53 (Squamous cell carcinoma of lip)
IL6, AKT1, EGFR, TP53, AATF (Squamous cell carcinoma of pharynx)
CDKN2A, ERBB4, CCR7, KRAS, EGFR, TP53 (Squamous cell carcinoma, metastatic)
MLH1, ERBB2, BCL2, MKI67, MSH2, PGR, MIB1, TP53 (Stage I Endometrial Carcinoma)
SPINK5, EDNRA, EDNRB, SETBP1, DSG1, DSG4, EXT1 (Staphylococcal Scalded Skin Syndrome)
ABCA4, ELOVL4, CNGB3, PLXNA2, PRPH2, PROM1 (Stargardt's disease)
IL5, FLG, CSF2, SCGB1A1, ADRB2, CD14, RNASE3, IL3 (Status Asthmaticus)
KL, PTGER2, EHMT2, LEPR, TTC19 (Sterility, Reproductive)
LMNA, SMAD4, FBN1, ZMPSTE24, SLC29A3 (Stiff skin)
BRD4, CAP1, HACD1, CTAA1, SORBS1, LNPEP, SERPINB6 (Stinging Sensation)
EFEMP2, ABCC6, ENPP1, SLC2A10, YY1AP1, ADA2, ATP7A, FBLN5 (Stricture of artery)
LATS1, NR5A1, STK11, CYP2B6, FSHR, DICER1, PTCH1, FOXL2 (Stromal tumor of ovary)
TG, NCOA4, BRAF, KRAS, SLC26A4 (Struma Ovarii)
PLN, DNAH8, ATP2A2, TNF, NOS2 (Stunned Myocardium)
